GO term: outward rectifier potassium channel activity
Species: Saccharomyces cerevisiae S288C
Database: Gene Ontology annotations
Description: Enables the transmembrane transfer of a potassium ion by an outwardly-rectifying voltage-gated channel. An outwardly rectifying current-voltage relation is one where at any given driving force the outward flow of K+ ions exceeds the inward flow for the opposite driving force.
Identifier: GO:0015271
Parent terms: is a voltage-gated potassium channel activity
Aspect: molecular function
Evidence codes: IBA biological aspect of ancestor

Genes annotated directly (1):
- TOK1 (Tok1p): enables, IBA
